Compound: SRA880
Species: Homo sapiens
Database: Probes & Drugs

Targets (8):
- HTR1D (5-hydroxytryptamine receptor 1D): biochemical pActivity 6.95
- ADRB1 (adrenoceptor beta 1): biochemical pActivity 6.65
- SSTR4 (somatostatin receptor 4): biochemical pActivity 4.82
- SSTR1 (somatostatin receptor 1): antagonist; biochemical pActivity 8.05
- SSTR5 (somatostatin receptor 5): biochemical pActivity 5.75
- DRD4 (dopamine receptor D4): biochemical pActivity 8.3
- SSTR3 (somatostatin receptor 3): biochemical pActivity 5.06
- SSTR2 (somatostatin receptor 2): biochemical pActivity 4.44
